Organism: Gallus gallus
Source: miRDB v6.0
Method: targets predicted by MirTarget, scored from 50 to 100; a score above 80 is most likely real

Predicted targets, score 80 to 90 (181):
AAAS, ABCG1, ABHD18, ABRAXAS2, ADCY1, AKT3, ANO5, AQP9, ARHGEF9, ARK2N, ARL8B, ASAP1, ASB14, ASXL1, ASXL2, ATRN, AUTS2, BCAT1, BCCIP, BEND6, BLCAP, BMP5, C3orf18, CALCR, CBLN3,
CBP7D1, CCAR1, CCNG2, CCNI, CD226, CD74, CDC42EP1, CDKN1B, CDYL2, CLCA1, CLEC16A, CLGN, CLOCK, COMMD10, CREB5, DDI2, DENND4A, DESI2, DHCR24, DLEC1, DZIP1, EPHA5, ERCC6, ETNK1, F2RL2,
FAF1, FAM149B1, FAM198B, FAM49B, FAM78B, FKBP4, FLRT2, FREM1, FRMD4A, GABPA, GAK, GDA, GLO1, GOLPH3, GPR12, GRSF1, HELZ2, HLF, HRH3, HSPA9, HTATSF1, INKA2, INPP4B, KCNK13, KCNK9,
KCNQ5, KDM7A, KLF9, L2HGDH, LARP6, LDB3, LHX9, LIMO1, LMOD3, LOC100857637, LOC100859230, LOC107053246, LOC107053306, LRCH2, LRRC28, MGLL, MIER3, MLEC, MLXIP, MRGPRH, MUC13, MYORGL, NAA25, NDUFS4, NF1,
NMB, NOX4, NPR3, NRIP1, NTRK3, ONECUT2, OTOP2, OTOP3, OTUD7A, PALMD, PANX1, PAPLN, PDCD10, PDZRN4, PEAK1, PIN1, PLEKHA8, PLEKHO2, PPM1K, PPM1L, PPP2R5C, PRDM11, PRKRIP1, PRKX, PRPF4,
PTBP1, RAD1, RBFOX1, RCOR3, RFLNA, RHBDL3, RIC1, RIMS1, RIPK3, RPN2, SDK1, SEC24D, SETD5, SHISA1, SIM1, SLC13A4, SLC1A1, SLC22A13, SLC30A4, SLC38A12, SLC45A4, SLC4A4, SLCO5A1, SLITRK4, SOGA1,
SP1, SPATS2L, SRSF5, STARD13, STRN, TAX1BP1, TBK1, TCOF1, TDO2, TEX9, TNFRSF21, TOM1L1, TOP1, TP53I3, TRMT6, TRUB1, TTC39A, TWNK, UBE2L3, UBE2N, UCN3, USP48, USP8, VAMP7, VSTM2A,
XKR6, XRCC5, ZC3H12B, ZNF654, ZNF800, ZNF804B

Predicted targets, score 90 to 100 (106):
- NAIF1 (nuclear apoptosis inducing factor 1)
- SAMD9L (sterile alpha motif domain containing 9 like)
- FRRS1L (ferric chelate reductase 1 like)
- TSPAN15 (tetraspanin 15)
- UBN2 (ubinuclein 2)
- SDF2 (stromal cell derived factor 2)
- TSTD1 (thiosulfate sulfurtransferase like domain containing 1)
- RAI2 (retinoic acid induced 2)
- UTS2R (urotensin 2 receptor)
- PPM1M (protein phosphatase, Mg2+/Mn2+ dependent 1M)
- TPPP (tubulin polymerization promoting protein)
- EGFR (epidermal growth factor receptor)
- TIAM2 (T-cell lymphoma invasion and metastasis 2)
- CRAT (carnitine O-acetyltransferase)
- PLD6 (phospholipase D family member 6)
- PNPLA2 (patatin like phospholipase domain containing 2)
- CLDN8 (claudin 8)
- PDDC1 (Parkinson disease 7 domain containing 1)
- TMEM63A (transmembrane protein 63A)
- UPF3A (UPF3A regulator of nonsense mediated mRNA decay)
- ADAT1 (adenosine deaminase, tRNA specific 1)
- OSGIN2 (oxidative stress induced growth inhibitor family member 2)
- LOC421690 (vacuolar protein 8-like)
- FAM199X (family with sequence similarity 199X)
- LOC100857573 (dual specificity protein phosphatase 13 isoform MDSP-like)
- EDNRB (endothelin receptor type B)
- FOXO3 (forkhead box O3)
- C6orf120 (C6orf120 homolog)
- PTN (pleiotrophin)
- BTBD17 (BTB domain containing 17)
- MTF1 (metal regulatory transcription factor 1)
- CBLB (Cbl proto-oncogene B)
- NCOA2 (nuclear receptor coactivator 2)
- ARL9 (ADP ribosylation factor like GTPase 9)
- ADAMTS12 (ADAM metallopeptidase with thrombospondin type 1 motif 12)
- ACAA1 (acetyl-CoA acyltransferase 1)
- CDC14B (cell division cycle 14B)
- NIPAL2 (NIPA like domain containing 2)
- ID2 (inhibitor of DNA binding 2, HLH protein)
- PIRT (phosphoinositide interacting regulator of transient receptor potential channels)
- SLC43A2 (solute carrier family 43 member 2)
- VGLL3 (vestigial like family member 3)
- AKIP1 (A-kinase interacting protein 1)
- INO80D (INO80 complex subunit D)
- NAALADL2 (N-acetylated alpha-linked acidic dipeptidase like 2)
- PLEK2 (pleckstrin 2)
- ABHD3 (abhydrolase domain containing 3)
- KLHL6 (kelch like family member 6)
- HIF1A (hypoxia inducible factor 1 alpha subunit)
- PRPF4B (pre-mRNA processing factor 4B)
- ZSWIM6 (zinc finger SWIM-type containing 6)
- IFNGR2 (interferon gamma receptor 2 (interferon gamma transducer 1))
- C5orf24 (C5orf24 homolog)
- COX7A2 (cytochrome c oxidase subunit 7A2)
- MCEE (methylmalonyl-CoA epimerase)
- ABCC9 (ATP binding cassette subfamily C member 9)
- SCN8A (sodium voltage-gated channel alpha subunit 8)
- CLCN1 (chloride voltage-gated channel 1)
- MAL2 (mal, T-cell differentiation protein 2)
- RAB31 (RAB31, member RAS oncogene family)
- MPZL2 (myelin protein zero like 2)
- KLF12 (Kruppel-like factor 12)
- KIF7 (kinesin family member 7)
- PLEKHD1 (pleckstrin homology and coiled-coil domain containing D1)
- VASH1 (vasohibin 1)
- ESRP2 (epithelial splicing regulatory protein 2)
- PPP1R42 (protein phosphatase 1 regulatory subunit 42)
- CAND2 (cullin associated and neddylation dissociated 2 (putative))
- EIF4G2 (eukaryotic translation initiation factor 4 gamma 2)
- SMARCAL1 (SWI/SNF related, matrix associated, actin dependent regulator of chromatin, subfamily a like 1)
- PIK3R3 (phosphoinositide-3-kinase regulatory subunit 3)
- UNC5D (unc-5 netrin receptor D)
- RNPS1 (RNA binding protein with serine rich domain 1)
- EIF4E (eukaryotic translation initiation factor 4E)
- MAP6D1 (MAP6 domain containing 1)
- TMEM208 (transmembrane protein 208)
- PURG (purine rich element binding protein G)
- HPS3 (HPS3, biogenesis of lysosomal organelles complex 2 subunit 1)
- TRABD2B (TraB domain containing 2B)
- CBS (cystathionine beta-synthase)
- CETN2 (centrin 2)
- ZDHHC15 (zinc finger DHHC-type containing 15)
- PHF14 (PHD finger protein 14)
- OSBPL6 (oxysterol binding protein like 6)
- DNM1L (dynamin 1 like)
- PPA2 (inorganic pyrophosphatase 2)
- RAB8B (RAB8B, member RAS oncogene family)
- PTBP3 (polypyrimidine tract binding protein 3)
- UBLCP1 (ubiquitin like domain containing CTD phosphatase 1)
- TTC39C (tetratricopeptide repeat domain 39C)
- TRIM59 (tripartite motif containing 59)
- ERGIC1 (endoplasmic reticulum-golgi intermediate compartment 1)
- DAB1 (DAB1, reelin adaptor protein)
- TOLLIP (toll interacting protein)
- ATRNL1 (attractin like 1)
- NTN4L (netrin-4-like)
- TIPIN (TIMELESS interacting protein)
- RALGPS1 (Ral GEF with PH domain and SH3 binding motif 1)
- RAD51B (RAD51 paralog B)
- ANKRD28 (ankyrin repeat domain 28)
- LOC423967 (uncharacterized LOC423967)
- CHIC2 (cysteine rich hydrophobic domain 2)
- RAD51 (RAD51 recombinase)
- CRLS1 (cardiolipin synthase 1)
- ADAM17 (ADAM metallopeptidase domain 17)
- NDUFAF3 (NADH:ubiquinone oxidoreductase complex assembly factor 3)

Transcript models since retired from RefSeq, score 80 or more (187):
XM_015278178, XM_015278177, XM_015278973, XM_015287191, XM_004945340, XM_015298520, XM_004945338, XM_015279854, XM_015297817, XM_015287081, XM_015292778, XM_015290932, XM_015283984, XM_015293332, XM_015287202, XM_004949695, XM_015282841, XM_015287262, XM_015287981, XM_015287192, XM_015280140, XM_015300269, XM_004947083, XM_015284774, XM_015287988,
XM_015293786, XM_015289971, XM_015276407, XM_015283320, XM_015278174, XM_015278735, XM_015290922, XM_015287084, XM_015278176, XM_015283334, XM_004940041, XM_015294594, XM_015291676, XM_015274758, XM_015288991, XM_015278736, XM_015284776, XM_015284773, XM_015298743, XM_004945308, XM_015292248, XM_015291476, XM_004940442, XM_015289973, XM_015299743,
XM_015287083, XM_015291478, XM_004939768, XM_015291477, XM_004939641, XM_015286220, XM_015276408, XM_015281552, XM_015294593, XM_015284768, XM_015298521, XM_015284076, XM_015276406, XM_015278175, XM_004941945, XM_015287588, XM_015284787, XM_015283135, XM_015291472, XM_015288931, XM_015285389, XM_015287987, XM_004938217, XM_004949235, XM_015290936,
XM_015291481, XM_015299741, XM_004940040, XM_015272609, XM_004945336, XM_015290931, XM_015292567, XM_015284779, XM_015287207, XM_015287193, XM_015280618, XM_015281572, XM_015290252, XM_015284780, XM_015287982, XM_015285612, XM_015292018, XM_015290933, XM_015291479, XM_015290050, XM_015283134, XM_015299376, XM_004940439, XM_015287990, XM_015278738,
XM_015279789, XM_015287983, XM_015284777, XM_015278742, XM_015287984, XM_015293789, XM_015294589, XM_015291678, XM_015276409, XM_015278214, XM_004940944, XM_015291483, XM_015285308, XM_015287475, XM_015299470, XM_015284075, XM_015293100, XM_015288992, XM_015287266, XM_015282383, XM_015292484, XM_015289410, XM_015284781, XM_015289832, XM_015278894,
XM_015284784, XM_015284782, XM_015287985, XM_015294037, XM_015298735, XM_004942018, XM_015275300, XM_015291475, XM_015292021, XM_015294595, XM_015276358, XM_015289970, XM_015287991, XM_004940942, XM_015284766, XM_015282382, XM_015291971, XM_004935336, XM_015278173, XM_015276405, XM_004948400, XM_015284767, XM_015296316, XM_015278958, XM_015284077,
XM_015277581, XM_015290919, XM_015277199, XM_414763, XM_015279003, XM_015278739, XM_003642478, XM_015297558, XM_015284769, XM_015283914, XM_015289064, XM_015283631, XM_015291482, XM_015296942, XM_015287082, XM_015278179, XM_004935074, XM_015282842, XM_015290924, XM_015283324, XM_015278740, XM_015284765, XM_015290041, XM_421181, XM_015276104,
XM_004939894, XM_015290935, XM_015285054, XM_015298966, XM_015290934, XM_015284771, XM_015279004, XM_015287200, XM_015274753, XM_015284770, XM_015283677, XM_015291484

microRNA: gga-miR-12222-5p
